nucleotide binding
Macaca mulatta, Gene Ontology annotations

Binding to a nucleotide, any compound consisting of a nucleoside that is esterified with (ortho)phosphate or an oligophosphate at any hydroxyl group on the ribose or deoxyribose.

Identifier: GO:0000166
Parent terms: is a nucleoside phosphate binding; is a heterocyclic compound binding
Child terms with annotated genes: methyl-CpG binding (22); methyl-CpNpG binding (1); purine nucleotide binding (1654); pyrimidine nucleotide binding (3); cyclic nucleotide binding (29); ribonucleotide binding (1578); flavin adenine dinucleotide binding (81)
Aspect: molecular function
Further genes annotated only to more specific terms: 1005
Evidence codes: IBA biological aspect of ancestor; IEA electronic annotation

Genes annotated directly (1):
- CHD1L (chromodomain helicase DNA binding protein 1 like): enables, IEA; IBA

Genes annotated directly: enables, IEA (764):
A0A1D5QAL8 A0A5F7ZQY8 A0A5F7ZZA2 A0A5F8A3Q1 A0A5F8A759 AARS1 AARS2 ABCA1 ABCA12 ABCA13 ABCA2 ABCA3 ABCA4 ABCA5 ABCA6 ABCA7 ABCA8 ABCA9 ABCB1 ABCB10 ABCB11 ABCB4 ABCB5 ABCB6 ABCB7
ABCB8 ABCB9 ABCC1 ABCC10 ABCC11 ABCC12 ABCC13 ABCC2 ABCC3 ABCC4 ABCC5 ABCC6 ABCC8 ABCC9 ABCD1 ABCD2 ABCD3 ABCD4 ABCE1 ABCF1 ABCF2 ABCF3 ABCG1 ABCG2 ABCG4
ABCG5 ABCG8 ABL1 ABL2 ACACA ACACB ACVR1 ACVR1B ACVR1C ACVRL1 ADCY4 ADSS1 ADSS2 AKT1 AKT2 AKT3 ALK APLF ARAF ASCC3 ASL ATG9A ATP10A ATP10B ATP10D
ATP11A ATP11B ATP11C ATP12A ATP13A1 ATP13A2 ATP13A3 ATP13A4 ATP13A5 ATP1A1 ATP1A2 ATP1A3 ATP1A4 ATP2A1 ATP2A2 ATP2A3 ATP2B1 ATP2B2 ATP2B3 ATP2B4 ATP2C1 ATP2C2 ATP4A ATP7A ATP7B
ATP8A1 ATP8A2 ATP8B1 ATP8B2 ATP8B3 ATP8B4 ATP9A ATP9B ATRX AURKA AURKB AURKC AXL BLK BLM BLVRA BMPR1A BMPR1B BMPR2 BMX BRAF BRIP1 BRSK1 BRSK2 BTAF1
BTK BUB1 CAD CAMK1 CAMK1D CAMK1G CAMK2A CAMK2B CAMK2D CAMK2G CAMK4 CAMKK1 CAMKK2 CARNS1 CARS1 CARS2 CASK CDC42BPA CDC42BPB CDC42BPG CDC7 CDK1 CDK10 CDK12 CDK13
CDK14 CDK15 CDK16 CDK17 CDK18 CDK19 CDK2 CDK20 CDK3 CDK4 CDK5 CDK6 CDK7 CDK8 CDK9 CDKL1 CDKL2 CDKL3 CDKL5 CENPE CFTR CHD1 CHD2 CHD3 CHD4
CHD5 CHD6 CHD7 CHD8 CHD9 CHFR CHUK CIITA CILK1 CLK1 CLK2 CLK3 CLK4 CPS1 CRCP CSF1R CSK CSNK1A1 CSNK1A1L CSNK1D CSNK1E CSNK1G1 CSNK1G2 CSNK1G3 CSNK2A1
CSNK2A2 DALRD3 DAPK1 DAPK2 DAPK3 DARS1 DARS2 DCLK1 DCLK2 DCLK3 DDX1 DDX10 DDX11 DDX17 DDX18 DDX19A DDX20 DDX21 DDX23 DDX24 DDX25 DDX27 DDX28 DDX31 DDX39A
DDX39B DDX3X DDX3Y DDX4 DDX41 DDX42 DDX43 DDX46 DDX47 DDX49 DDX5 DDX50 DDX51 DDX52 DDX53 DDX54 DDX55 DDX56 DDX59 DDX6 DDX60 DDX60L DGKA DHDH DHX15
DHX16 DHX29 DHX30 DHX32 DHX33 DHX34 DHX35 DHX36 DHX37 DHX38 DHX40 DHX57 DHX58 DHX8 DHX9 DICER1 DLG1 DLG2 DLG3 DLG4 DLG5 DMPK DQX1 DSTYK DYRK1A
DYRK1B DYRK2 DYRK3 DYRK4 EARS2 EGFR EIF2AK1 EIF2AK3 EIF2AK4 EIF4A1 EIF4A2 EIF4A3 ENKD1 EP400 EPHA1 EPHA2 EPHA3 EPHA4 EPHA5 EPHA6 EPHA7 EPHA8 EPHB1 EPHB2 EPHB3
EPHB4 EPRS1 ERBB2 ERBB4 ERCC2 ERCC3 ERCC6 ERCC6L ERCC6L2 ERF EXOSC10 F7B371 FANCM FARS2 FARSA FARSB FER FES FGFR1 FGFR2 FGFR3 FGR FLT1 FLT3 FLT4
FPGT FRK FYN GARS1 GART GFOD1 GFOD2 GMPS GRK1 GRK2 GRK3 GRK5 GRK6 GRK7 GSK3A GSK3B GUK1 HASPIN HCK HELLS HELQ HFM1 HIPK1 HIPK2 HIPK3
HIPK4 HLTF HTT HUNK IARS1 IARS2 IFIH1 IGF1R IKBKE IMPDH1 IMPDH2 INO80 INSR INSRR IRAK1 ITK ITPK1 JAK1 JAK2 JAK3 KALRN KARS1 KCNH7 KDR KIF11
KIF12 KIF13A KIF13B KIF14 KIF15 KIF16B KIF17 KIF18A KIF18B KIF19 KIF1A KIF1B KIF1C KIF20A KIF20B KIF21A KIF21B KIF22 KIF23 KIF24 KIF25 KIF26A KIF26B KIF27 KIF2A
KIF2B KIF2C KIF3A KIF3B KIF3C KIF4A KIF4B KIF5A KIF5B KIF5C KIF6 KIF7 KIF9 KIFBP KIFC1 KIFC2 KIFC3 KIT LARS1 LARS2 LATS2 LCK LIMK1 LIMK2 LMTK1
LMTK2 LMTK3 LOC106992273 LOC114669853 LOC114675624 LOC695050 LOC698764 LOC709576 LOC712203 LOC719262 LRGUK LRRK2 LTK LYN MAGI1 MAGI2 MAGI3 MAK MAMU-DOB MAP2K1 MAP2K2 MAP2K3 MAP2K4 MAP2K5 MAP2K6
MAP3K1 MAP3K10 MAP3K11 MAP3K14 MAP3K15 MAP3K19 MAP3K2 MAP3K21 MAP3K4 MAP3K5 MAP3K6 MAP3K7 MAP3K9 MAP4K1 MAP4K2 MAP4K3 MAP4K4 MAP4K5 MAPK1 MAPK11 MAPK12 MAPK13 MAPK14 MAPK15 MAPK3
MAPK4 MAPK6 MAPK7 MAPKAPK2 MAPKAPK3 MARK1 MARK2 MARK3 MARK4 MARS1 MARS2 MATK MCCC1 MELK MERTK MET MINK1 MKNK1 MKNK2 MOK MOS MPP1 MPP2 MPP3 MPP4
MPP7 MRPL39 MST1R MTREX MUSK MYLK MYLK2 MYLK3 MYLK4 MYO3A MYO3B NAIP NARS1 NARS2 NEK1 NEK10 NEK3 NEK4 NEK5 NEK6 NEK7 NEK8 NIM1K NLK NLRC3
NLRC4 NLRC5 NLRP1 NLRP10 NLRP11 NLRP12 NLRP13 NLRP14 NLRP2 NLRP3 NLRP4 NLRP5 NLRP6 NLRP7 NLRP8 NLRP9 NLRX1 NOD1 NOD2 NRK NT5C1A NT5C1B NT5E NTRK1 NTRK2
NTRK3 NUAK1 NUAK2 ORC4 OXSR1 PAK1 PAK2 PAK3 PAK4 PAK5 PAK6 PALS1 PALS2 PARS2 PASK PC PCCA PDGFRA PDGFRB PDIK1L PDPK1 PHKG1 PHKG2 PIKFYVE PIM1
PIM2 PIM3 PIP4K2A PIP4K2B PIP4K2C PIP5K1A PIP5K1B PIP5K1C PIP5KL1 PKMYT1 PKN1 PKN2 PKN3 PLK1 PLK2 PLK3 PLK4 PLK5 PNCK POLA1 POLD1 POLE POLQ POLR2D PRKAA1
PRKAA2 PRKACA PRKACB PRKACG PRKCA PRKCB PRKCD PRKCE PRKCG PRKCH PRKCI PRKCQ PRKCZ PRKD1 PRKD2 PRKD3 PRKG1 PRKG2 PRKX PSKH1 PSKH2 PSMB8 PTK2 PTK2B PTK6
QARS1 RAD51 RAD51C RAD54B RAD54L RAD54L2 RAF1 RARS1 RARS2 RECQL RECQL5 RET REV3L RIGI RIMKLA RIMKLB RIPK3 RIPK4 RMI1 ROCK1 ROCK2 ROS1 RPS6KA1 RPS6KA2 RPS6KA3
RPS6KA4 RPS6KA5 RPS6KA6 RPS6KB1 RPS6KB2 RRM1 RTEL1 SARS1 SARS2 SBK2 SBK3 SGK1 SGK2 SGK3 SIK1 SIK2 SIK3 SKIC2 SLK SMARCA1 SMARCA2 SMARCA4 SMARCA5 SMARCAD1 SMARCAL1
SNRK SNRNP200 SPEG SRC SRCAP SRMS SRPK1 SRPK2 SRPK3 STARD9 STK10 STK11 STK17A STK17B STK24 STK25 STK26 STK3 STK32A STK32B STK32C STK33 STK35 STK36 STK38
STK38L STK39 STK4 STT3A SUCLA2 SYK TAOK1 TAOK2 TAOK3 TAP1 TAP2 TARS1 TARS2 TARS3 TBK1 TDRD9 TEC TEK TEP1 TESK1 TESK2 TGFBR1 TGFBR2 TIE1 TJP1
TJP2 TJP3 TLK1 TLK2 TNIK TNK1 TNK2 TNNI3K TRANK1 TSSK2 TSSK3 TSSK4 TSSK6 TTBK1 TTBK2 TTF2 TTK TWNK TYK2 TYRO3 ULK1 ULK2 ULK3 VARS1 VARS2
VPS35 VRK1 WARS1 WARS2 WEE1 WEE2 WRN YARS1 YARS2 YES1 YTHDC2 ZAP70 ZNF346 ZRANB3
